Salivary Duct Carcinoma
Homo sapiens, Harmonizome dataset DisGeNET Gene-Disease Associations

Link: https://www.disgenet.org/browser/0/1/0/C1301194
Set type: disease
Association: gene-disease associations curated from genetic association studies
Measurement: genetic association by data aggregation from genome-wide association and other genetic association studies

Genes (53):
- MDM2 (MDM2 proto-oncogene)
- KRAS (KRas proto-oncogene, GTPase)
- GLIPR1L1 (GLIPR1 like 1)
- NUMA1 (nuclear mitotic apparatus protein 1)
- NOS2 (nitric oxide synthase 2)
- MMP11 (matrix metallopeptidase 11)
- TRIM27 (tripartite motif containing 27)
- PELP1 (proline, glutamate and leucine rich protein 1)
- MET (MET proto-oncogene, receptor tyrosine kinase)
- HRAS (HRas proto-oncogene, GTPase)
- FOXA1 (forkhead box A1)
- NEU1 (neuraminidase 1)
- CCNE1 (cyclin E1)
- AR (androgen receptor)
- HMGA2 (high mobility group AT-hook 2)
- ERBB3 (erb-b2 receptor tyrosine kinase 3)
- PIK3CA (phosphatidylinositol-4,5-bisphosphate 3-kinase catalytic subunit alpha)
- HNRNPH3 (heterogeneous nuclear ribonucleoprotein H3)
- NECTIN1 (nectin cell adhesion molecule 1)
- IMPACT (impact RWD domain protein)
- BUB1B (BUB1 mitotic checkpoint serine/threonine kinase B)
- ERBB2 (erb-b2 receptor tyrosine kinase 2)
- BSND (barttin CLCNK type accessory subunit beta)
- CDK4 (cyclin dependent kinase 4)
- PTEN (phosphatase and tensin homolog)
- ESR1 (estrogen receptor 1)
- CCL4 (C-C motif chemokine ligand 4)
- CNOT2 (CCR4-NOT transcription complex subunit 2)
- LOC102724428 (salt inducible kinase 1B (putative))
- PIK3CB (phosphatidylinositol-4,5-bisphosphate 3-kinase catalytic subunit beta)
- NR3C1 (nuclear receptor subfamily 3 group C member 1)
- PCNA (proliferating cell nuclear antigen)
- NCOA4 (nuclear receptor coactivator 4)
- SIK1 (salt inducible kinase 1)
- PIK3CG (phosphatidylinositol-4,5-bisphosphate 3-kinase catalytic subunit gamma)
- PRAME (PRAME nuclear receptor transcriptional regulator)
- PLAG1 (PLAG1 zinc finger)
- RAB3IP (RAB3A interacting protein)
- PAX5 (paired box 5)
- EGFR (epidermal growth factor receptor)
- PIK3CD (phosphatidylinositol-4,5-bisphosphate 3-kinase catalytic subunit delta)
- GAL (galanin and GMAP prepropeptide)
- NOS1 (nitric oxide synthase 1)
- CD274 (CD274 molecule)
- TP53 (tumor protein p53)
- BRAF (B-Raf proto-oncogene, serine/threonine kinase)
- CASP10 (caspase 10)
- CRP (C-reactive protein)
- CCND3 (cyclin D3)
- MAD2L1 (mitotic arrest deficient 2 like 1)
- NEURL1 (neuralized E3 ubiquitin protein ligase 1)
- CDKN2A (cyclin dependent kinase inhibitor 2A)
- RET (ret proto-oncogene)
